Organism: Homo sapiens
Source: MSigDB 2026.2.Hs, GO biological process

Members (10):
- CRB2 (crumbs cell polarity complex component 2)
- FOXA2 (forkhead box A2)
- LHX1 (LIM homeobox 1)
- MEGF8 (multiple EGF like domains 8)
- NAT8B (N-acetyltransferase 8B (putative, gene/pseudogene))
- OTX2 (orthodenticle homeobox 2)
- PRICKLE1 (prickle planar cell polarity protein 1)
- TBXT (T-box transcription factor T)
- UGDH (UDP-glucose 6-dehydrogenase)
- ZIC3 (Zic family zinc finger 3)

Gene list: GOBP_GASTRULATION_WITH_MOUTH_FORMING_SECOND
gastrulation with mouth forming second
Exact source: GO:0001702
